# PMC8484276-42003 2021 2708 MOESM1 ESM.xlsx-Up-regulated Proteins-Name

Organism: Homo sapiens
Source: Enrichr library Rummagene signatures
Set type: gene sets mined from supplementary tables of open-access papers
Resource: https://rummagene.com/

Labelled up (965):
AACS, AAGAB, AAK1, AAMP, AARS1, AASDHPPT, ABCE1, ACBD6, ACOT7, ACP1, ACSS2, ACTR10, ACTR1A, ADAT1, ADH5, ADI1, ADK, ADPRS, ADSL, ADSS2, AHCY, AHCYL1, AHR, AHSA1, AJUBA,
AK1, AK5, AK6, AKR1A1, AKR1C1, AKR1C2, AKR1C3, AKR1C4, AKT1, AKT2, ALG13, AMPD2, ANKRD28, ANKRD44, ANP32B, ANP32E, ANXA1, ANXA5, ANXA7, AP3B1, AP3D1, AP3M1, AP3M2, AP3S1, AP5Z1,
APAF1, APBB1IP, APEX1, APIP, ARCN1, ARFGAP2, ARFGEF3, ARHGAP1, ARHGAP12, ARHGAP18, ARHGAP29, ARHGDIA, ARHGEF10, ARHGEF18, ARHGEF7, ARIH2, ARL2BP, ARMC6, ARPIN, ARPP19, ASCC2, ASL, ASNS, ASPSCR1, ATG3,
ATG7, ATIC, ATXN2L, ATXN3, AVEN, BABAM1, BAG3, BCAT1, BCCIP, BCL10, BDH2, BLOC1S3, BLTP3A, BLTP3B, BLVRA, BRAP, BRCC3, BSDC1, BTF3L4, CACYBP, CAMK2D, CAMK2G, CAMSAP1, CAND2, CAPN1,
CAPN7, CARM1, CARS1, CASP4, CASP5, CAST, CBLB, CBR1, CBR3, CBS, CC2D1A, CCDC186, CCDC22, CCDC25, CCDC43, CCDC88A, CCDC91, CCT2, CCT5, CCT8, CDC123, CDC34, CDC37L1, CDK6, CDKN2A,
CDKN2C, CDV3, CEP170, CERT1, CFAP298, CFDP1, CFL1, CGGBP1, CHMP1A, CHMP7, CHORDC1, CHUK, CIAPIN1, CLASP2, CLIC1, CLIC4, CLIP2, CMTR1, CMTR2, CNDP2, CNN2, CNN3, COASY, COG1, COG3,
COG4, COG5, COG7, COG8, COMMD5, COMMD8, COMMD9, COPA, COPG2, COPZ2, COTL1, CRBN, CRK, CRTC3, CSE1L, CSK, CSRP1, CSRP2, CSTB, CTPS1, CTPS2, CTTNBP2NL, CTU2, CUEDC2, CUL2,
CUTA, CUTC, CYRIA, CYRIB, DBI, DBNL, DCP1A, DCP1B, DCPH1, DCTD, DCTN1, DCTN3, DCTPP1, DCUN1D1, DCUN1D5, DDAH1, DDX19B, DDX60, DENND3, DENR, DHRS9, DHX58, DIS3L2, DMXL2, DNAJB1,
DNAJC2, DNAJC6, DNAJC9, DNM1L, DNM2, DNMBP, DOCK1, DOCK7, DOHH, DPH1, DPP3, DPP9, DPYD, DPYSL2, DPYSL3, DR1, DRAP1, DSTN, DTNBP1, DUS1L, DUS3L, DUSP3, DVL2, DVL3, DYM,
DYNC1H1, DYNC1I2, DYNC1LI1, DYNLRB1, ECPAS, EDF1, EDRF1, EEF1A1, EEF1A1P5, EEF1B2, EEF1G, EEF2, EHBP1L1, EHD1, EHD3, EHD4, EIF2A, EIF2AK2, EIF2AK4, EIF2S2, EIF4A1, EIF4B, EIF5, EIF5A, EIF5AL1,
ELMO2, ELOB, ELP4, EML2, EML3, ENO2, EPM2AIP1, ERF, ESD, EVI5L, EXOC3, EXOC4, FABP5, FABP5P3, FAH, FAM107B, FAM114A2, FAM50A, FARSB, FASN, FBXL18, FBXO30, FBXO9, FDPS, FER,
FEZ2, FGGY, FHIP2A, FHL3, FHOD3, FIG4, FIGN, FKBP3, FKBP4, FLNB, FLNC, FMR1, FN3KRP, FOXO3, FSD1, G6PD, GAB2, GAB4, GALE, GALK2, GAMT, GAPDH, GAPVD1, GART, GATD1,
GBE1, GBP1, GBP2, GBP3, GCLC, GCLM, GCN1, GDI1, GFPT1, GINS1, GINS4, GLCCI1, GLOD4, GLRX, GLRX3, GLTP, GMFB, GMNN, GMPPA, GMPPB, GMPR, GMPR2, GMPS, GNL1, GNPDA1,
GNPDA2, GOT1, GPHN, GPI, GPN2, GRB10, GRB2, GSDME, GSK3A, GSN, GSPT1, GSTM1, GSTM3, GSTM5, GSTO1, GSTP1, GSTT2, GSTT2B, GSTZ1, GTF2E2, GTF2F2, HAUS1, HDGF, HDHD2, HEBP2,
HEMK2, HERC6, HIF1AN, HINT1, HLCS, HMGB2, HMGCS1, HPF1, HPRT1, HPS5, HPS6, HSF1, HSP90AA1, HSP90AA4P, HSP90AB1, HSP90AB3P, HSPA4L, HSPH1, HYI, IAH1, IDE, IDH1, IFI35, IFIH1, IFIT1,
IFIT1B, IFIT2, IFIT3, IFT22, IFT27, IFT74, IFT80, IFT88, IGBP1, IGBP1C, IGHMBP2, ILKAP, IMPA1, INPP4B, INPPL1, IPO11, IPO13, IPO7, IRAK4, IREB2, IRF9, IRGQ, IRS2, ISG15, ISG20,
KATNA1, KBTBD2, KCMF1, KCTD9, KIAA1217, KIF13B, KIF1C, KIF2A, KLHDC4, KPNA4, KSR1, KTI12, L3HYPDH, LAP3, LATS2, LDHA, LDHB, LIG4, LIMK1, LPIN2, LRRC42, LRRC47, LSM1, LTA4H, LTN1,
LTV1, LYPLAL1, LYSMD2, LZIC, LZTFL1, MAGED2, MALT1, MAP1A, MAP1S, MAP3K2, MAP3K7, MAP7D1, MAPDA, MAPK1, MAPK14, MAPK3, MAPK8, MAPKAP1, MAPRE1, MAST4, MASTL, MAT2A, MAT2B, MB21D2, MCC,
MCRIP1, MCTS1, MDH1, MDP1, ME1, METAP2, METTL1, MID1, MIF, MIF4GD, MINDY3, MLKL, MNDA, MOCS3, MON2, MPI, MPST, MRTFA, MT1X, MT2A, MTAP, MTHFD1, MTMR12, MTMR3, MVB12A,
MVP, MYH9, MYL12A, MYL12B, MYL6B, MYL9, N4BP1, NAA10, NAA16, NAA38, NAA40, NAA50, NAB2, NACA, NADK, NADSYN1, NAE1, NAMPT, NANS, NAP1L1, NAP1L4, NAPA, NASP, NCOA7, NDRG1,
NECAP1, NEDD1, NEK7, NEK9, NGLY1, NHEJ1, NHERF1, NHLRC2, NIBAN2, NME1, NME7, NMI, NMT1, NMT2, NOB1, NPEPPS, NQO1, NQO2, NRBF2, NRBP1, NSFL1C, NSMAF, NSUN6, NT5C, NT5C2,
NT5DC1, NTPCR, NUBP1, NUBP2, NUDCD1, NUDCD2, NUDT15, OARD1, OAS1, OAS2, OAS3, OASL, OPTN, OSGEP, OTUB1, OXSR1, PA2G4, PACS1, PACSIN2, PAFAH1B2, PAIP1, PAIP2, PAK1, PAK2, PAPOLA,
PAPSS1, PAPSS2, PARK7, PARP10, PARP12, PARP4, PARP9, PAXX, PBK, PCBP4, PCLAF, PCMT1, PCMTD1, PCNP, PCYT1A, PDAP1, PDCD10, PDCD2L, PDCD4, PDCD5, PDE1C, PDE5A, PDLIM4, PDPK1, PDPK2P,
PDRG1, PDXDC1, PDXDC2P, PDXP, PEA15, PEBP1, PELO, PEPD, PFDN1, PFDN2, PFDN6, PFKFB2, PFKL, PFKM, PFKP, PFN1, PFN2, PGAM1, PGAM4, PGD, PGK1, PGLS, PGM1, PGM2, PGM2L1,
PGM3, PHGDH, PHKA2, PHPT1, PIH1D1, PIKFYVE, PIN1, PITHD1, PITPNA, PITPNB, PKM, PLA2G4A, PLCG1, PLEKHA2, PLEKHA8, PLEKHA8P1, PLIN3, PLPBP, PM20D2, PMM1, PMVK, POLI, PPCS, PPIA, PPID,
PPM1F, PPME1, PPP1R37, PPP1R7, PPP2R2A, PPP2R5B, PPP2R5E, PPP3CA, PPP6R2, PRDX2, PRDX6, PREP, PRKAA1, PRKAA2, PRKACA, PRKAG2, PRKD2, PRKRIP1, PRRC1, PRUNE1, PSAT1, PSMB10, PSMB8, PSMB9, PSMD5,
PSME1, PSME2, PSMF1, PSMG2, PSMG4, PSPH, PTGES3, PTGR1, PTGR2, PTK2, PTPA, PTPN12, PUDP, PXK, PXN, PYCR3, PYGL, PYHIN1, PYM1, RAB3GAP1, RABGAP1, RABGAP1L, RAD23A, RAD51, RAF1,
RAN, RANBP1, RANBP3, RAPGEF1, RAPH1, RBCK1, RECQL, RELCH, REV3L, REXO2, RFK, RGS10, RIGI, RIMOC1, RIOK3, RNASEH2A, RNF113A, RNF114, RNF123, RNF14, RNF213, RNF220, RNH1, RNPEP, ROCK2,
ROGDI, RPAP1, RPAP3, RPE, RPEL1, RPL19, RPL22, RPL36A, RPLP1, RPS11, RPS17, RPS2, RPS5, RPS6, RPS6KB1, RPSA, RPSA2, RSU1, RTTN, RUBCN, RWDD4, S100A6, SAAL1, SACK1D, SAE1,
SAMD9L, SAMHD1, SASS6, SBDS, SCRN3, SDSL, SEC13, SEC23A, SEC23B, SEC23IP, SEC24A, SEC24D, SEC31A, SERBP1, SERPINB6, SERPINB8, SETD7, SH2D4A, SH3BGRL, SH3BP1, SH3D19, SH3GL1, SH3GLB1, SH3GLB2, SH3KBP1,
SHFL, SKIC3, SLC43A3, SLFN5, SLK, SMAD5, SMG1, SMG6, SMG8, SMS, SMYD3, SMYD4, SMYD5, SNRK, SNX1, SNX12, SNX2, SNX5, SNX8, SOD1, SPACDR, SPAG7, SPAG9, SPATS2, SPATS2L,
SPIRE1, SRGAP2, SRI, SRP72, ST13, ST13P4, ST13P5, STAT1, STAT2, STAT3, STAT5B, STAT6, STK24, STK39, STMN1, SUB1, SURF2, SWAP70, SYNRG, SZRD1, TAB2, TAGLN2, TAGLN3, TALDO1, TARS1,
TATDN1, TATDN3, TBC1D2, TBC1D22A, TBC1D8B, TBC1D9B, TBCA, TBCB, TBCE, TBCEL, TCP1, TDRD7, TFCP2, TFG, TGM2, TGS1, THADA, THOP1, THTPA, THYN1, TKT, TMEM263, TOM1L1, TOMM34, TP53RK,
TPI1, TPM4, TPT1, TPT1P8, TRAF1, TRAFD1, TRAPPC1, TRAPPC13, TRAPPC4, TRAPPC8, TRIM2, TRIM21, TRIM25, TRIM3, TRIM34, TRIM38, TRIP13, TRIP4, TRIR, TRMT11, TRPC3, TSC1, TSC2, TSC22D1, TSNAX,
TSSC4, TTC21B, TTC28, TTC4, TTC5, TTI1, TTLL12, TUBA1B, TUBA1C, TUBAL3, TUBB3, TUBB4A, TUBGCP3, TUT4, TUT7, TXN, TXNDC17, TXNL4B, UAP1L1, UBA1, UBA2, UBA3, UBA5, UBA6, UBA7,
UBAP2L, UBE2D3, UBE2E1, UBE2F, UBE2K, UBE2L6, UBE2M, UBE2N, UBE2NL, UBE2O, UBE2Z, UBFD1, UBLCP1, UBR4, UBXN1, UBXN7, UCHL1, UCHL3, UCK2, UGDH, UGP2, UMPS, UPP1, URI1, UROD,
UROS, USO1, USP13, USP14, USP18, USP25, USP41P, USP47, USP5, USP9X, VAC14, VARS1, VAT1, VBP1, VCL, VIPAS39, VPS13D, VPS16, VPS18, VPS25, VPS29, VPS33A, VPS33B, VPS35, VPS35L,
VPS4B, VPS50, VPS52, VPS53, WARS1, WASHC2A, WASHC2C, WASHC4, WDFY3, WDR19, WDR4, WDR44, WDR45, WDR47, WDSUB1, WEE1, WIPI2, WWC2, XPNPEP1, XPO5, XPOT, YARS1, YKT6, YTHDF1, YWHAE,
YWHAH, YWHAQ, ZC2HC1A, ZFYVE26, ZNFX1, ZNG1A, ZNG1B, ZNG1C, ZNG1E, ZNG1F, ZNRD2, ZSWIM8, ZWILCH, ZYG11B, ZYX

Study: PMC8484276
